haemophilus meningitis
Xenopus tropicalis, Alliance of Genome Resources disease annotations

A bacterial meningitis that has material basis in Haemophilus influenzae infection.

Identifier: DOID:0080179
Synonyms: Haemophilus influenzae meningitis; Haemophilus influenzae meningitis type B; Haemophilus parainfluenzae Meningitis; Hemophilus influenzae Meningitis Type B; Hemophilus Meningitis; HiB Meninigitis
Parent terms: is a Haemophilus Infections; is a bacterial meningitis
Evidence codes: IEA electronic annotation

Associated genes (8):
- fcgr1 (Fc receptor, IgG, high affinity I): implicated via orthology, IEA based on FCGR2A (Hsa)
- fcrla (high affinity immunoglobulin gamma Fc receptor I): implicated via orthology, IEA based on FCGR2A (Hsa)
- fcrlb (Fc receptor like B): implicated via orthology, IEA based on FCGR2A (Hsa)
- LOC100494132 (Fc receptor-like protein 6): implicated via orthology, IEA based on FCGR2A (Hsa)
- LOC100494460 (Fc receptor-like protein 2): implicated via orthology, IEA based on FCGR2A (Hsa)
- LOC116406858 (high affinity immunoglobulin gamma Fc receptor I-like): implicated via orthology, IEA based on FCGR2A (Hsa)
- LOC116406860 (Fc receptor-like protein 3): implicated via orthology, IEA based on FCGR2A (Hsa)
- XB5960289 (provisional ortholog of Fc receptor like 4): implicated via orthology, IEA based on FCGR2A (Hsa)
